Curated Gene Ontology annotations of one organism
Evidence codes: ISS sequence or structural similarity

mitochondrial inner membrane (cellular component, GO:0005743)
- MT-CYB (Cytochrome b): located in, ISS

Organism: Dasyurus geoffroii
